Organism: Homo sapiens
Source: Harmonizome dataset HMDB Metabolites of Enzymes
Set type: metabolite
Association: protein-metabolite associations by manual literature curation
Measurement: association by literature curation

Genes (76):
PITPNA, PCTP, PLA2G2F, PNPLA6, PLSCR3, PTDSS1, CHKA, ATP8B4, PAFAH1B2, ATP8A2, PLA2G2A, SGMS1, PLCD3, PAFAH2, LPCAT1, SGMS2, PEBP1, ATP11C, ATP9A, ATP8A1, PLA2G2E, ATP11A, PITPNM3, PLA2G5, PLD3,
PITPNM1, PITPNM2, PLD6, PLA2G4A, ATP10A, PLA2G2C, ATP8B1, PLA2G3, PLA2G6, PLB1, PLA2G10, ATP8B2, PLSCR1, ARFGAP1, CHPT1, PLSCR2, ATP8B3, PCYT1B, LCAT, PLSCR4, MOGAT2, PEBP4, ATP10D, PLA2G4D, PLA2G4E,
PEMT, PAFAH1B3, PLD4, PAFAH1B1, PITPNB, PCYT1A, PLA2G4B, PLTP, LPCAT3, LRAT, APOA5, BDH1, PLA2G2D, PLSCR5, PLD1, PLA2G4F, PLD2, PLA2G4C, ATP11B, PLA2G1B, ABCB4, SCGB1A1, ATP10B, CEPT1, PLA2G12A,
LPCAT2

Gene list: PC(18:1(9Z)e/2:0)
Link: http://www.hmdb.ca/metabolites/HMDB11148
